Thalamic cell, Ventral thalamus
Homo sapiens, CellMarker 2.0

Papers: hESC-Derived Thalamic Organoids Form Reciprocal Projections When Fused with Cortical Organoids. Cell stem cell 2019 (PMID 30799279)
Tissue: Ventral thalamus
Condition: normal

Marker genes (1):
- DBX1 (developing brain homeobox 1): experiment (PMID 30799279)
